TSHZ1 (teashirt zinc finger homeobox 1)
Homo sapiens, ChEA3 tissue library, breast

Content: genes co-expressed with the factor in samples of this tissue

Co-expressed genes (300):
FBLN7, OR5AP2, GIMAP1, C1QA, RP11-641C17.2, RRAS, HNMT, KRT18P33, RIPK3, RP11-170L3.7, RP11-193H5.9, ATP6V1G1P7, GAB4, AE000659.41, XXBAC-BPG13B8.11, MRPL50P1, MAS1LP1, NDUFA5P9, CSNK1A1P3, ZNF847P, RP5-935K16.2, TRAV15, DHRS4, RP11-79P5.10, OR9I3P,
ZNF725P, RP11-688D15.2, CT476828.11, CT476828.22, PTP4A1P7, AC004854.5, RNF144A, AL137860.1, OR56A4, AP000641.1, RP11-673D15.8, SPIN2A, UPRT, TBPL2, KRT18P6, AKR1B1P8, AC079448.1, IL4, FRG2EP, RPS7P9, AIMP1P1, RP3-509I19.1, RP5-961K14.2, BOLA2P2, AC026248.1,
DNAJA1P6, AP000936.5, PNLIP, RP11-193H5.7, SYF2P2, ARMS2, AC073135.3, RTN3P1, OR10D4P, NCR2, RP11-616M22.10, RP11-270F18.2, SUGT1P3, TAS2R43, AC136352.3, FRG2C, CLUHP10, RNGTTP1, RP11-301G23.1, ESRRAP2, HMGN2P11, AMDHD1, CTC-539A10.7, RP11-359H18.2, POLR2D,
ENPP6, ZNF726, POU6F1, HNRNPA3P12, SLC22A20P, ST13P15, GAPDHP50, RARRES2P11, BBS5, FRG2B, CTA-242H14.1, SLC25A15P4, RP11-429P3.2, RP11-763B22.11, KRT18P7, KRT18P51, AC007395.4, RNF11P2, SPIN2B, RARRES2P10, FNBP4, AC078899.3, NKAPP1, RP11-536P16.5, RP11-404K5.2,
PABIR3, RPL29P11, SEC11A, DDC, MAGEB6, RP11-57B24.1, HNRNPA3P5, RP11-629O4.1, AC114812.9, RP11-114G11.3, VN1R68P, RP11-79E3.1, RP11-757O6.6, FRG2FP, DRGX, CCDC186, LHFPL7, DIPK2B, HAMP, LMNTD1, C3orf18, ACKR4, CEACAMP9, ZNF791, MTCYBP14,
TIMM23B, KRT18P37, NAP1L6P, EFL1P1, DYTN, TADA2B, RNASE10, CLUHP5, GVINP2, DCX, CD160, OR2L8, PKD2L2, CPSF4, ORC2, RP11-302B13.5, RP11-32B5.1, FUT1, TAF8, NRXN3, FAM178B, SCN10A, RUBCNL, DAAM2, DEPDC4,
C20orf144, SPRR1A, TSSC2, ASB11, JAM2, TBC1D24, AC069542.1, KRT18P22, ZNF423, CFAP97D1, OR10G8, PADI6, RP11-193H5.8, RP6-22P16.1, CHCHD3P2, RCSD1, AC009060.2, DHRS4L2, SLIT3, TCP11L2, RP11-1109M24.14, MORN4, RP5-1198O20.5, CD34, OR2T27,
LMOD1, RP11-565P22.6, HSPE1P27, AC145141.1, TUNAR, STKLD1, MCM10, BCL6, LTBP4, TIE1, SF3A3P1, FAM221A, ECD, R3HDML, SLC6A7, RP11-551L14.4, AC009963.6, HSCB, RNF207, SEMA6B, SLC71A3P, CDH5, ELOCP33, AQP1, FLT1,
RP4-701O16.5, AC092798.2, LCA5L, ADGRA2, LDB2, CYYR1, RP11-403P17.5, RP11-347H15.2, TGFBR3, MFAP4, GPR139, TEK, INSL6, SVEP1, DHRS4L1, HIVEP3, RP11-613M10.8, GALNT16, IL17RD, TMEM196, GAPDHP31, KRT18P35, CLEC14A, SLC12A2, SPARCL1,
PTPRB, OR4F13P, C1QTNF7, LRRC34, SHE, NOTCH4, CH17-164J11.1, RP11-506B6.7, NATD1, ADGRL4, SPATA22, CD93, TASL, RP11-208P4.1, ANGPTL2, SEMA3G, SKI, ARHGEF15, BTNL9, SERPING1, TAS2R30, GIMAP6, NHSL2, MYH11, IGF1,
C1QTNF1, S1PR1, VWF, HIC1, ZNF397, RFLNB, BEST1, CD300LG, URGCP, RP11-464D20.2, ADAMTS5, RERE, CBX7, ENG, HSPA12B, AP006285.1, AP006285.2, C10orf53, AC013399.3, HSPG2, DCHS1, CD86, EPAS1, RASA4, AC114760.1,
PDZD2, RP11-809N15.3, UNC45B, RNASEL, ECM2, PLVAP, LHFPL6, RPS11P6, RAI2, SCN4B, OR5AK3P, KCTD12, MS4A5, PODN, IGSF10, GIMAP8, PHC1P1, KDR, TNN, TANGO2, OR2T35, EBF1, SCARF1, ARHGEF40, WDTC1
